Organism: Homo sapiens
Source: Harmonizome dataset Pathway Commons Protein-Protein Interactions
Set type: interacting protein
Association: protein-protein associations from low-throughput or high-throughput protein-protein interaction data
Measurement: association by data aggregation

Genes (1):
- BAG3 (BAG cochaperone 3)

Gene list: IL36B
interleukin 36, beta. The protein encoded by this gene is a member of the interleukin 1 cytokine family. Protein structure modeling indicated that this cytokine may contain a 12-stranded beta-trefoil structure that is conserved between IL1A (IL-A alpha) and IL1B (IL-1 beta). This gene and eight other interleukin 1 family genes form a cytokine gene cluster on chromosome 2. Two alternatively spliced transcript variants encoding distinct isoforms have been reported. [provided by RefSeq, Jul 2008] (NCBI Entrez Gene Database, 27177)
Link: http://www.ncbi.nlm.nih.gov/gene/27177
